Kinase: HIPK2 (homeodomain interacting protein kinase 2)
Organism: Homo sapiens
Source: PTMsigDB
Category: kinase substrate sites curated by PhosphoSitePlus

Substrates and sites (24):
- CBX4 (chromobox 4): T497
- CDKN1B (cyclin dependent kinase inhibitor 1B): S10
- CEBPB (CCAAT enhancer binding protein beta): S76; T235
- CREB1 (cAMP responsive element binding protein 1): S257
- CTBP1 (C-terminal binding protein 1): S422
- CTBP2 (C-terminal binding protein 2): S428
- ELF4 (E74 like ETS transcription factor 4): S369
- EP300 (EP300 lysine acetyltransferase): S2279
- HDAC3 (histone deacetylase 3): S374
- HIPK2 (homeodomain interacting protein kinase 2): T838; S827; T880; Y361; S364; S924; S848; S934; S668; S882
- HMGA1 (high mobility group AT-hook 1): T78; S36; T53; T67; T42
- KLF3 (KLF transcription factor 3): S78; S108; S101; S250; S224; S111; S71; S92; S216
- MECP2 (methyl-CpG binding protein 2): S216; S80
- NOTCH1 (notch receptor 1): T2511
- PML (PML nuclear body scaffold): S36; S8; S38
- PPM1D (protein phosphatase, Mg2+/Mn2+ dependent 1D): S85; S54
- RUNX1 (RUNX family transcription factor 1): S276; S249; T273
- SIAH2 (siah E3 ubiquitin protein ligase 2): S68; T119; T26; S28
- SIRT1 (sirtuin 1): S682; S27
- SPAST (spastin): S268
- TLE1 (TLE family member 1, transcriptional corepressor): S289; S286; S239
- TP53 (tumor protein p53): S46
- TP63 (tumor protein p63): T491
- ZBTB4 (zinc finger and BTB domain containing 4): T797; T983; T795
